Organism: Caenorhabditis elegans
Source: Alliance of Genome Resources curated wild-type expression

Genes expressed here (1):
- lin-29 (C2H2-type domain-containing protein;Zinc finger transcription factor lin-29): (Nematoda Life Stage, immunohistochemistry) PMID:9986728

Structure: B.alappv
Cell of male proctodeum, post-embryonic pedigree B.alappv.
Identifier: WBbt:0004832
Parent terms: is a proctodeal cell
